WAY-396018
Homo sapiens, Probes & Drugs

Targets (9):
- ALDH1A1 (aldehyde dehydrogenase 1 family member A1): biochemical pActivity 4.45
- FFP: biochemical pActivity 4.5
- GAA (alpha glucosidase): biochemical pActivity 4.3
- HPGD (15-hydroxyprostaglandin dehydrogenase): biochemical pActivity 4.7
- KDM4E (lysine demethylase 4E): biochemical pActivity 4.55
- LMNA (lamin A/C): biochemical pActivity 4.65
- MAPT (microtubule associated protein tau): biochemical pActivity 4.8
- POLB (DNA polymerase beta): biochemical pActivity 4.4
- TGR: biochemical pActivity 4.45
